Organism: Mus musculus
Source: miEAA, GO Annotations indirect mature

microRNAs (5):
mmu-miR-9-5p mmu-miR-541-5p mmu-miR-30e-5p mmu-miR-7b-5p mmu-miR-340-5p

microRNA set: formation of primary germ layer (GO:0001704)
